Organism: Drosophila melanogaster
Source: FlyBase gene groups

Members (2):
- CG18528 (uncharacterized protein)
- CG4610 (uncharacterized protein)

Gene group: Gtpbp3-mto1 complex (GBP3MC)
Identifier: FBgg0002142
